Gene list: ZFP36
Species: Homo sapiens
Database: Enrichr library Enrichr Submissions TF-Gene Coocurrence
Set type: genes that most often occur with a transcription factor in gene lists submitted by users
Resource: http://amp.pharm.mssm.edu/Enrichr

Genes (299):
ABCA1 ACSL1 ACTB ACTG1 ADAMTS1 ADM ADRB2 AHNAK AKAP12 ANGPTL4 ANXA1 ANXA2 ANXA3 ANXA5 APOE ARHGDIB ARID5B ARL4C ARRDC3 ATF3 ATP1B1 AURKB B2M BAG3 BCL3
BCL6 BHLHE40 BIRC3 BTG1 BTG2 C3 CAV1 CCL2 CCL5 CCN1 CCN2 CCND1 CCNL1 CD14 CD44 CD55 CD68 CD74 CD83 CD9 CDKN1A CEBPA CEBPB CEBPD CITED2
CLU COL1A1 COLEC11 CRIP1 CSRNP1 CSRP1 CST3 CSTB CTDSP2 CTSB CTSC CTSD CTSH CTSS CXCL1 CXCL10 CXCL2 CXCL8 CXCR4 CYBA CYP1B1 DDIT3 DDIT4 DDR2 DLC1
DNAJB1 DUSP1 DUSP2 DUSP4 DUSP5 DUSP6 EDN1 EGR1 EGR2 EGR3 EIF1 EMP1 EMP3 EPAS1 EPHA2 ERRFI1 ETS1 ETS2 F3 FCER1G FKBP5 FN1 FOS FOSB FOSL1
FOSL2 FTH1 FXYD5 G0S2 GADD45A GADD45B GADD45G GAPDH GBP2 GDF15 GEM GLRX GLUL GPX3 GRN GSN H1-2 HBEGF HERPUD1 HES1 HIF1A HMOX1 HOOK2 HSPA1A HSPA5
HSPA8 HSPB1 ICAM1 ID1 ID2 ID3 IER2 IER3 IER5 IFI30 IFIT2 IFIT3 IFITM1 IFITM2 IFITM3 IFRD1 IGFBP3 IGFBP4 IL1B IL6 INSIG1 IRF1 IRF7 IRS2 ISG15
ISG20 ITM2B ITM2C JUN JUNB JUND KDM6B KLF10 KLF2 KLF4 KLF6 KLF9 LAPTM5 LCN2 LCP1 LDHA LDLR LGALS1 LGALS3 LGALS3BP LGMN LITAF LMNA LY6E MAFB
MAFF MAP3K8 MARCKSL1 MCL1 MRPS12 MT2A MVP MXD1 MYADM MYC MYH9 MYL9 NAMPT NCOA3 NDRG1 NEAT1 NFIL3 NFKBIA NFKBIZ NR4A1 NR4A2 NR4A3 NUPR1 ODC1 PDK4
PDLIM1 PER1 PFKFB3 PFN1 PHLDA1 PIM1 PIM3 PLAC8 PLAU PLAUR PLIN2 PLK2 PLK3 PLPP3 PLSCR1 PMAIP1 PMP22 PNRC1 PPP1R15A PRNP PSAP PSMB8 PTGS2 PTP4A3 PXDN
RAC2 RGCC RGS1 RGS2 RHOB RND3 RSAD2 S100A10 S100A11 S100A4 S100A6 S100A8 S100A9 SAT1 SDC4 SELENOP SERPINE1 SERPINE2 SERPING1 SERTAD1 SGK1 SH3BGRL3 SIK1 SLC2A1 SLC2A3
SLC38A2 SLC7A5 SMIM29 SOCS2 SOCS3 SOD2 SPARC SPP1 SQSTM1 SRGN STAT1 STAT3 TAGLN TAGLN2 TGFBI TGFBR2 TGIF1 TGM2 THBS1 TIMP1 TIMP2 TIMP3 TINAGL1 TIPARP TNFAIP2
TNFAIP3 TNFRSF12A TNFRSF1A TNFRSF1B TOB1 TRAF3 TRIB1 TRIB3 TSC22D1 TSC22D3 TSPO TUBA1A TUBB6 TXNIP TYROBP UBC UCP2 VEGFA VIM XBP1 ZC3H12A ZFP36L1 ZFP36L2 ZYX
